Grb10
Mus musculus, miEAA, NPInter mature

microRNAs (7):
mmu-miR-200c-3p, mmu-miR-33-3p, mmu-miR-409-3p, mmu-miR-455-3p, mmu-miR-493-3p, mmu-miR-495-3p, mmu-miR-6240
